# CDK3 (cyclin dependent kinase 3)

Organism: Homo sapiens
Source: KEA3, prePPI library
Content: binding partners predicted by PrePPI

Interacting proteins (330):
ABL1, AKT1, AKT2, AKT3, ALK, ANAPC10, ANKS4B, APOA5, APP, ARRB2, ASZ1, ATM, AURKA, AURKB, AURKC, B3GNT2, BIN3, BRAF, BRCA1, BUB1B, CABLES1, CABLES2, CAD, CAMK2G, CAMKK1,
CAMKK2, CCNA1, CCNA2, CCNB1, CCNB2, CCNB3, CCNC, CCND1, CCND2, CCND3, CCNE1, CCNE2, CCNF, CCNG1, CCNG2, CCNI, CCNP, CCNY, CCT8, CDC14B, CDC16, CDC23, CDC27, CDC37, CDC6,
CDK1, CDK11A, CDK13, CDK19, CDK2, CDK3, CDK4, CDK5, CDK5R1, CDK7, CDK8, CDK9, CDKN1A, CDKN1B, CDKN1C, CDKN2D, CDKN3, CDT1, CHEK1, CHEK2, CHMP3, CIT, CKS1B, CKS2, CLK1,
CLTC, CLTCL1, COPS5, COPS6, CSNK1A1, CSNK1D, CSNK1E, CSNK1G1, CSNK2A1, CSNK2A2, CSNK2A3, CTNNB1, CUL1, CUL3, DAPK3, DDX11, DDX3X, DDX3Y, DNAJA1, DNAJA2, DNAJA4, DYNC1H1, DYRK1A, DYRK1B, DYRK2,
E2F1, E2F2, E2F3, EEF1A2, EGFR, EIF2AK2, EIF4A1, ELP1, EP300, EPHB1, ERBB2, ERBB3, ERN1, ERN2, FES, FKBP5, FYN, FZR1, GAK, GMNN, GRK1, GRK2, GRK5, GSK3A, GSK3B,
HDAC1, HDAC2, HDAC3, HIPK2, HIPK4, HSP90AA1, HSP90AB1, HSPA1L, HSPA4, HSPA9, HSPD1, HSPH1, IBTK, IGF1R, IKBKB, ILK, ING4, ING5, INSR, IRAK1, ITK, KDM4B, KIF23, KIR3DL1, KIT,
KMT2A, KPNA5, KSR1, LATS2, LCK, LIMK1, LIMK2, LLGL2, MAD2L1, MAK, MAP2K1, MAP2K2, MAP2K6, MAP2K7, MAP3K10, MAP3K14, MAP3K4, MAP3K5, MAP4K2, MAPK1, MAPK10, MAPK11, MAPK12, MAPK14, MAPK15,
MAPK3, MAPK6, MAPK7, MAPK8, MAPK8IP3, MAPKAPK2, MARK3, MAST2, MAST4, MCM3, MINK1, MKNK1, MLH1, MRE11, MSH6, MYLK, NAP1L1, NEDD4L, NEK1, NEK2, NEK3, NEK4, NEK6, NEK8, NEK9,
NOTCH1, NTRK1, NTRK3, NUAK1, NUMA1, PAK1, PAK2, PAK3, PAK6, PAN2, PCNA, PDPK1, PDPK2P, PHKG1, PHKG2, PIM2, PIN1, PKMYT1, PLK1, PLK2, PLK3, PLK4, PLS3, POLA1, POLD1,
POLR2A, PPARA, PPP1CA, PPP1CB, PPP1CC, PPP2CA, PPP2R2A, PPP2R2B, PPP2R2C, PPP2R2D, PPP2R5C, PRKAA1, PRKACA, PRKACG, PRKCA, PRKCB, PRKCD, PRKCG, PRKCI, PRKCQ, PRKCZ, PRKD1, PRKD2, PRMT5, PRP4K,
PSKH1, PSKH2, PSMB2, PSMD1, PSMD14, PSMD2, PSMD3, PSMD4, PTK2, PTK6, RACK1, RAD50, RAD51, RAF1, RB1, RBL1, RET, ROCK1, ROS1, RPA1, RPL27A, RPL4, RPS3, RPS6KA2, RPS6KA3,
RPS6KA4, RPS6KB1, RPS6KB2, RUVBL1, RUVBL2, SBK1, SEPTIN7, SGK1, SIK2, SIN3A, SIRT2, SIRT3, SKP1, SKP2, SMC4, SNW1, SRC, SRPK3, STAT1, STIP1, STK11, STK16, STK17B, STK25, STK26,
STK3, STK36, STK38, STK38L, STK4, SUB1, SUMO1, SYK, TCP1, TFDP1, TNK2, TOP1, TP53RK, TRIB3, TRIM28, TSSK3, TSSK6, TUBG1, TYK2, UBC, UBE2B, UGP2, ULK2, ULK4, WEE1,
WNK2, YWHAE, YWHAQ, YWHAZ, ZAP70
